Organism: Macaca mulatta
Source: Gene Ontology annotations
Aspect: biological process
Evidence codes: IEA electronic annotation

Genes annotated directly (1):
- HRG (histidine rich glycoprotein): involved in, IEA

GO term: positive regulation of blood vessel remodeling
Any process that activates or increases the frequency, rate or extent of blood vessel remodeling.
Identifier: GO:2000504
Synonyms: positive regulation of blood vessel remodelling
Parent terms: is a positive regulation of tissue remodeling; is a regulation of blood vessel remodeling
Regulates: positively regulates blood vessel remodeling
